# Anterior rounding of vertebral bodies

Organism: Homo sapiens
Source: Human Phenotype Ontology gene annotations

Genes with this phenotype in their diseases (1):
- TBX15 (T-box transcription factor 15): pelviscapular dysplasia (OMIM:260660)

Identifier: HP:0008488
Parent terms: is a Ovoid vertebral bodies
